Organism: Homo sapiens
Source: Enrichr library Rummagene signatures
Set type: gene sets mined from supplementary tables of open-access papers
Resource: https://rummagene.com/

Labelled up (85):
- CDKN1A (cyclin dependent kinase inhibitor 1A)
- EIF2S1 (eukaryotic translation initiation factor 2 subunit alpha)
- NASP (nuclear autoantigenic sperm protein)
- ATAD2 (ATPase family AAA domain containing 2)
- MCM4 (minichromosome maintenance complex component 4)
- PRKDC (protein kinase, DNA-activated, catalytic subunit)
- JPT1 (Jupiter microtubule associated homolog 1)
- RFC2 (replication factor C subunit 2)
- DIAPH3 (diaphanous related formin 3)
- PTTG1 (PTTG1 regulator of sister chromatid separation, securin)
- RRM2 (ribonucleotide reductase regulatory subunit M2)
- SLBP (stem-loop histone mRNA binding protein)
- TP53 (tumor protein p53)
- MELK (maternal embryonic leucine zipper kinase)
- H2AZ1 (H2A.Z variant histone 1)
- POLD3 (DNA polymerase delta 3, accessory subunit)
- TCF19 (transcription factor 19)
- BUB1B (BUB1 mitotic checkpoint serine/threonine kinase B)
- CTPS1 (CTP synthase 1)
- RANBP1 (RAN binding protein 1)
- KIF22 (kinesin family member 22)
- TMPO (thymopoietin)
- MCM2 (minichromosome maintenance complex component 2)
- BRCA1 (BRCA1 DNA repair associated)
- MKI67 (marker of proliferation Ki-67)
- H2AX (H2A.X variant histone)
- POLE (DNA polymerase epsilon, catalytic subunit)
- PSIP1 (PC4 and SRSF1 interacting protein 1)
- PMS2 (PMS1 homolog 2, mismatch repair system component)
- KIF4A (kinesin family member 4A)
- NOLC1 (nucleolar and coiled-body phosphoprotein 1)
- MYBL2 (MYB proto-oncogene like 2)
- WEE1 (WEE1 G2 checkpoint kinase)
- ASF1B (anti-silencing function 1B histone chaperone)
- RACGAP1 (Rac GTPase activating protein 1)
- RPA2 (replication protein A2)
- CCNE1 (cyclin E1)
- MCM3 (minichromosome maintenance complex component 3)
- EZH2 (enhancer of zeste 2 polycomb repressive complex 2 subunit)
- LIG1 (DNA ligase 1)
- PTTG3P (pituitary tumor-transforming 3, pseudogene)
- MCM7 (minichromosome maintenance complex component 7)
- RAD51C (RAD51 paralog C)
- TIMELESS (timeless circadian regulator)
- POLE4 (DNA polymerase epsilon 4, accessory subunit)
- RNASEH2A (ribonuclease H2 subunit A)
- PTTG2 (pituitary tumor-transforming 2)
- UBE2T (ubiquitin conjugating enzyme E2 T)
- ZW10 (zw10 kinetochore protein)
- CSE1L (chromosome segregation 1 like)
- POLA2 (DNA polymerase alpha 2, accessory subunit)
- PRPS1 (phosphoribosyl pyrophosphate synthetase 1)
- DNMT1 (DNA methyltransferase 1)
- TUBG1 (tubulin gamma 1)
- DEPDC1 (DEP domain containing 1)
- CDK4 (cyclin dependent kinase 4)
- SPAG5 (sperm associated antigen 5)
- MRE11 (MRE11 double strand break repair nuclease)
- PNN (pinin, desmosome associated protein)
- EED (embryonic ectoderm development)
- TACC3 (transforming acidic coiled-coil containing protein 3)
- NUDT21 (nudix hydrolase 21)
- CDCA8 (cell division cycle associated 8)
- BIRC5 (baculoviral IAP repeat containing 5)
- CENPM (centromere protein M)
- AURKB (aurora kinase B)
- POLD2 (DNA polymerase delta 2, accessory subunit)
- PCNA (proliferating cell nuclear antigen)
- SMC1A (structural maintenance of chromosomes 1A)
- CDC25B (cell division cycle 25B)
- MCM6 (minichromosome maintenance complex component 6)
- PSMC3IP (PSMC3 interacting protein)
- RAD51AP1 (RAD51 associated protein 1)
- RPA1 (replication protein A1)
- TUBB (tubulin beta class I)
- NUP205 (nucleoporin 205)
- DCLRE1B (DNA cross-link repair 1B)
- NCAPD2 (non-SMC condensin I complex subunit D2)
- IPO7 (importin 7)
- CHEK1 (checkpoint kinase 1)
- KIF4B (kinesin family member 4B)
- E2F8 (E2F transcription factor 8)
- NUP153 (nucleoporin 153)
- POP7 (POP7 ribonuclease P/MRP subunit)
- RFC3 (replication factor C subunit 3)

Set: PMC5364060-NIHMS808256-supplement-supp table1.xlsx-ES Pathway Up - Genes-E2F Targets
Study: PMC5364060
